Organism: Mus musculus
Source: PathWhiz, Enrichment Map gene sets
Note: members projected from human orthologs

Genes (14):
Acaa2 Acadl Acadm Acads Acadsb Acadvl Acat1 Acsl1 Cpt1a Cpt2 Echs1 Gcdh Hadha Hadhb

Pathway: Ethylmalonic Encephalopathy
Identifier: PW000106
